microRNA set: TAF11
Species: Homo sapiens
Database: miEAA, NPInter mature

microRNAs (33):
hsa-miR-125b-2-3p hsa-miR-1299 hsa-miR-1324 hsa-miR-146a-3p hsa-miR-195-3p hsa-miR-205-3p hsa-miR-205-5p hsa-miR-2052 hsa-miR-2115-3p hsa-miR-27a-3p hsa-miR-29a-3p hsa-miR-29b-2-5p hsa-miR-29c-3p hsa-miR-3074-3p hsa-miR-3166 hsa-miR-338-3p hsa-miR-33a-3p hsa-miR-340-3p hsa-miR-361-3p hsa-miR-362-3p hsa-miR-432-3p hsa-miR-4324 hsa-miR-500a-3p hsa-miR-500b-5p hsa-miR-513b-5p
hsa-miR-539-5p hsa-miR-542-3p hsa-miR-580-3p hsa-miR-641 hsa-miR-759 hsa-miR-877-3p hsa-miR-885-3p hsa-miR-944
